Organism: Homo sapiens
Source: Probes & Drugs

Targets (49):
- ADGRF1 (adhesion G protein-coupled receptor F1): cellular pActivity 5.47
- ADRA1A (adrenoceptor alpha 1A): biochemical pActivity 5.96; cellular pActivity 6.04
- ADRA1D (adrenoceptor alpha 1D): biochemical pActivity 6.02
- ADRA2B (adrenoceptor alpha 2B): biochemical pActivity 5.3
- ADRB1 (adrenoceptor beta 1): inverse agonist; biochemical pActivity 6.13; cellular pActivity 6.27
- ADRB2 (adrenoceptor beta 2): agonist, partial agonist; biochemical pActivity 9.25; cellular pActivity 9.44; drug target
- ADRB3 (adrenoceptor beta 3): inverse agonist; biochemical pActivity 5.44; cellular pActivity 5.95
- ALDH1A1 (aldehyde dehydrogenase 1 family member A1): biochemical pActivity 4.6
- BLM (BLM RecQ like helicase): biochemical pActivity 8.55
- CHRM1 (cholinergic receptor muscarinic 1): biochemical pActivity 4.95
- CHRM5 (cholinergic receptor muscarinic 5): biochemical pActivity 6.01
- CX3CR1 (C-X3-C motif chemokine receptor 1): cellular pActivity 5.5
- CYP3A4 (cytochrome P450 family 3 subfamily A member 4): biochemical pActivity 5.1
- DRD2 (dopamine receptor D2): biochemical pActivity 5.14; cellular pActivity 4.5
- DRD3 (dopamine receptor D3): biochemical pActivity 5.48; cellular pActivity 5.98
- DRD4 (dopamine receptor D4): biochemical pActivity 5.97
- FFP: biochemical pActivity 4.25
- FPR3 (formyl peptide receptor 3): cellular pActivity 5.25
- FTL (ferritin light chain): biochemical pActivity 4.7
- GMNN (geminin DNA replication inhibitor): biochemical pActivity 4.95
- GPR183 (G protein-coupled receptor 183): cellular pActivity 5.37
- GPR65 (G protein-coupled receptor 65): cellular pActivity 5.61
- HPGD (15-hydroxyprostaglandin dehydrogenase): biochemical pActivity 4.55
- HSD17B10 (hydroxysteroid 17-beta dehydrogenase 10): biochemical pActivity 4.5
- HTR1A (5-hydroxytryptamine receptor 1A): cellular pActivity 5.27
- HTR1B (5-hydroxytryptamine receptor 1B): biochemical pActivity 5.7
- HTR1D (5-hydroxytryptamine receptor 1D): biochemical pActivity 5.99
- HTR2A (5-hydroxytryptamine receptor 2A): biochemical pActivity 5.86
- HTR2B (5-hydroxytryptamine receptor 2B): cellular pActivity 4.92
- HTR2C (5-hydroxytryptamine receptor 2C): biochemical pActivity 5.39
- HTR7 (5-hydroxytryptamine receptor 7): biochemical pActivity 6.59
- KCNH2 (potassium voltage-gated channel subfamily H member 2): biochemical pActivity 5.09
- KDM4E (lysine demethylase 4E): biochemical pActivity 4.57
- KMT2A (lysine methyltransferase 2A): biochemical pActivity 5.35
- LMNA (lamin A/C): biochemical pActivity 4.85
- MAPK1 (mitogen-activated protein kinase 1): biochemical pActivity 4.8
- MEN1 (menin 1): biochemical pActivity 5.35
- MTOR (mechanistic target of rapamycin kinase): cellular pActivity 4.83
- NFKB1 (nuclear factor kappa B subunit 1): biochemical pActivity 5.25
- OPRK1 (opioid receptor kappa 1): biochemical pActivity 4.96
- PDLIM7 (PDZ and LIM domain 7): cellular pActivity 4.21
- PMP22 (peripheral myelin protein 22): biochemical pActivity 4.47
- RORC (RAR related orphan receptor C): biochemical pActivity 4.75
- SLC6A2 (solute carrier family 6 member 2): biochemical pActivity 5.9
- SLC6A3 (solute carrier family 6 member 3): biochemical pActivity 6.45
- SLC6A4 (solute carrier family 6 member 4): biochemical pActivity 6.42
- THPO (thrombopoietin): biochemical pActivity 5.0
- TMEM97 (transmembrane protein 97): biochemical pActivity 7.49
- TP53 (tumor protein p53): biochemical pActivity 4.9

Compound: SALMETEROL
